VWF
Homo sapiens, miEAA, NPInter mature

microRNAs (5):
- hsa-miR-874-3p
- hsa-miR-3129-5p
- hsa-miR-221-3p
- hsa-miR-199a-3p
- hsa-miR-199b-3p
